Organism: Homo sapiens
Source: singleCellBase
Tissue: Thymus

Markers, PMID 32079746 (20):
C12orf57, C7, CCL2, DBI, DCN, DPT, FXYD6, HSPB6, LITAF, MFAP4, NR2F1, PTGDS, PTN, RBP5, RSPO3, RUNX1T1, RWDD1, SPARCL1, SPRY1, SRPX

Markers, PMID 32079746 (20):
- FBLN2 (fibulin 2)
- COL14A1 (collagen type XIV alpha 1 chain)
- DCN (decorin)
- FN1 (fibronectin 1)
- COL3A1 (collagen type III alpha 1 chain)
- ID2 (inhibitor of DNA binding 2)
- CCN5 (cellular communication network factor 5)
- OGN (osteoglycin)
- CTSK (cathepsin K)
- ITM2A (integral membrane protein 2A)
- LUM (lumican)
- COL1A1 (collagen type I alpha 1 chain)
- COL1A2 (collagen type I alpha 2 chain)
- SPON2 (spondin 2)
- FSTL1 (follistatin like 1)
- MGP (matrix Gla protein)
- MFAP5 (microfibril associated protein 5)
- FBN1 (fibrillin 1)
- IGFBP6 (insulin like growth factor binding protein 6)
- CCDC80 (coiled-coil domain containing 80)

Markers, PMID 32079746 (20):
UBE2C, PTN, TYMS, TOP2A, GGH, SMC2, GINS2, RNASEH2A, LSM4, PCLAF, SMC4, UBE2T, CENPK, TMSB15A, MAD2L1, TK1, BIRC5, RARRES2, CCN1, ZWINT

Cell type: Fibroblasts, Thymus
Subtypes: Fibroblasts 1; Fibroblasts 2; Fibroblasts cycling
Papers: A cell atlas of Human thymic development defines T cell repertoire formation
